Organism: Mus musculus
Source: Enrichr library MGI Mammalian Phenotype Level 4 2024
Set type: genes associated with a phenotype
Resource: http://www.informatics.jax.org/

Genes (53):
- Cers1 (ceramide synthase 1)
- Fzd4 (frizzled class receptor 4)
- Scyl1 (SCY1-like 1 (S. cerevisiae))
- Golga2 (golgin A2)
- Wdr81 (WD repeat domain 81)
- Reln (reelin)
- Camk4 (calcium/calmodulin-dependent protein kinase IV)
- Scn8a (sodium channel, voltage-gated, type VIII, alpha)
- Phyhipl (phytanoyl-CoA hydroxylase interacting protein-like)
- Acbd5 (acyl-Coenzyme A binding domain containing 5)
- Als2 (alsin Rho guanine nucleotide exchange factor)
- Fmr1 (fragile X messenger ribonucleoprotein 1)
- MORC2
- Immt (inner membrane protein, mitochondrial)
- Skor2 (SKI family transcriptional corepressor 2)
- Arsg (arylsulfatase G)
- Herc1 (HECT and RLD domain containing E3 ubiquitin protein ligase family member 1)
- Pura (purine rich element binding protein A)
- Prnp (prion protein)
- Rora (RAR-related orphan receptor alpha)
- Cacna2d2 (calcium channel, voltage-dependent, alpha 2/delta subunit 2)
- B4galt2 (UDP-Gal:betaGlcNAc beta 1,4- galactosyltransferase, polypeptide 2)
- Kl (klotho)
- Grid2 (glutamate receptor, ionotropic, delta 2)
- Thrb (thyroid hormone receptor beta)
- Erbb3 (erb-b2 receptor tyrosine kinase 3)
- Egfr (epidermal growth factor receptor)
- Atxn1 (ataxin 1)
- Zfp212 (Zinc finger protein 212)
- Npc1 (NPC intracellular cholesterol transporter 1)
- Trim2 (tripartite motif-containing 2)
- Vim (vimentin)
- Slc9a6 (solute carrier family 9 (sodium/hydrogen exchanger), member 6)
- Sumf1 (sulfatase modifying factor 1)
- Kcnj6 (potassium inwardly-rectifying channel, subfamily J, member 6)
- Bmi1 (Bmi1 proto-oncogene, polycomb ring finger)
- Lyst (lysosomal trafficking regulator)
- Arcn1 (archain 1)
- Atf2 (activating transcription factor 2)
- Cadps2 (Ca2+-dependent activator protein for secretion 2)
- Ank3 (ankyrin 3, epithelial)
- Pi4k2a (phosphatidylinositol 4-kinase type 2 alpha)
- Rreb1 (ras responsive element binding protein 1)
- Npc2 (NPC intracellular cholesterol transporter 2)
- Naglu (alpha-N-acetylglucosaminidase (Sanfilippo disease IIIB))
- Psap (prosaposin)
- Pfdn5 (prefoldin 5)
- Ebf2 (early B cell factor 2)
- Agtpbp1 (ATP/GTP binding protein 1)
- Zfp423 (zinc finger protein 423)
- Ireb2 (iron responsive element binding protein 2)
- Trpc3 (transient receptor potential cation channel, subfamily C, member 3)
- Phyh (phytanoyl-CoA hydroxylase)

Set: Decreased Purkinje Cell Number MP:0000880
